Organism: Mus musculus
Source: Gene Ontology annotations
Aspect: biological process
Evidence codes: IDA direct assay; IMP mutant phenotype

Genes annotated directly (4):
- Aplp1 (amyloid beta precursor like protein 1): acts upstream of or within, IDA PMID:16314516
- App (amyloid beta precursor protein): acts upstream of or within, IDA PMID:16314516
- Pabpc1l (poly(A) binding protein, cytoplasmic 1-like): acts upstream of or within, IMP (occurs in oocyte; has input Dazl) PMID:22621333; IMP (occurs in oocyte; has input Ccnb1) PMID:22621333; IMP (occurs in oocyte; has input Mos) PMID:22621333
- Papola (poly (A) polymerase alpha): acts upstream of or within, IDA PMID:18084034

GO term: cytosolic mRNA polyadenylation
Any process by which dormant, translationally inactive mRNAs become activated, or mRNAs become stabilized, via the elongation of their poly(A) tails in the cytosol.
Identifier: GO:0180011
Parent terms: is a mRNA metabolic process
